# ovarian dysfunction

Organism: Homo sapiens
Source: Alliance of Genome Resources disease annotations
Evidence codes: IEA electronic annotation

An ovarian disease that is characterized by irregular or absent ovulation.

Associated genes (1):
- COX15 (cytochrome c oxidase assembly factor COX15): implicated via orthology, IEA based on COX15 (Sce)

Further genes annotated to more specific terms (49):
- CAPN10 (calpain 10)
- AMH (anti-Mullerian hormone)
- ANXA1 (annexin A1)
- PECAM1 (platelet and endothelial cell adhesion molecule 1)
- ADRB2 (adrenoceptor beta 2)
- ADRB3 (adrenoceptor beta 3)
- NCOA2 (nuclear receptor coactivator 2)
- ADRA1D (adrenoceptor alpha 1D)
- HSD17B7 (hydroxysteroid 17-beta dehydrogenase 7)
- NCOR1 (nuclear receptor corepressor 1)
- VEGFA (vascular endothelial growth factor A)
- NR3C2 (nuclear receptor subfamily 3 group C member 2)
- GIP (gastric inhibitory polypeptide)
- RARRES2 (retinoic acid receptor responder 2)
- SERPINE1 (serpin family E member 1)
- ADRA1A (adrenoceptor alpha 1A)
- MMP2 (matrix metallopeptidase 2)
- GPX3 (glutathione peroxidase 3)
- TNFSF10 (TNF superfamily member 10)
- ADIPOQ (adiponectin, C1Q and collagen domain containing)
- BCL2 (BCL2 apoptosis regulator)
- CYP1A1 (cytochrome P450 family 1 subfamily A member 1)
- TH (tyrosine hydroxylase)
- IGF1 (insulin like growth factor 1)
- NGFR (nerve growth factor receptor)
- VDR (vitamin D receptor)
- CYP17A1 (cytochrome P450 family 17 subfamily A member 1)
- AKT2 (AKT serine/threonine kinase 2)
- ATP5F1B (ATP synthase F1 subunit beta)
- CD36 (CD36 molecule (CD36 blood group))
- HSD3B2 (hydroxy-delta-5-steroid dehydrogenase, 3 beta- and steroid delta-isomerase 2)
- FST (follistatin)
- POLG (DNA polymerase gamma, catalytic subunit)
- CYP19A1 (cytochrome P450 family 19 subfamily A member 1)
- HSD3B1 (hydroxy-delta-5-steroid dehydrogenase, 3 beta- and steroid delta-isomerase 1)
- NCOA4 (nuclear receptor coactivator 4)
- SLPI (secretory leukocyte peptidase inhibitor)
- AKR1C3 (aldo-keto reductase family 1 member C3)
- STAR (steroidogenic acute regulatory protein)
- ABCA1 (ATP binding cassette subfamily A member 1)
- HMGCR (3-hydroxy-3-methylglutaryl-CoA reductase)
- CCND3 (cyclin D3)
- PGR (progesterone receptor)
- CCND2 (cyclin D2)
- COMT (catechol-O-methyltransferase)
- ADRA1B (adrenoceptor alpha 1B)
- NR3C1 (nuclear receptor subfamily 3 group C member 1)
- CCND1 (cyclin D1)
- PDE4D (phosphodiesterase 4D)

Identifier: DOID:1414
Parent terms: is a ovarian disease
Child terms with annotated genes: premature menopause (3); polycystic ovary syndrome (46)
